Organism: Homo sapiens
Source: Harmonizome dataset HMDB Metabolites of Enzymes
Set type: metabolite
Association: protein-metabolite associations by manual literature curation
Measurement: association by literature curation

Genes (34):
- APOA1 (apolipoprotein A1)
- APOA4 (apolipoprotein A4)
- APOA5 (apolipoprotein A5)
- APOB (apolipoprotein B)
- APOC3 (apolipoprotein C3)
- APOE (apolipoprotein E)
- CD36 (CD36 molecule (CD36 blood group))
- CEL (carboxyl ester lipase)
- CES1 (carboxylesterase 1)
- CETP (cholesteryl ester transfer protein)
- CPT1A (carnitine palmitoyltransferase 1A)
- CPT1B (carnitine palmitoyltransferase 1B)
- CPT2 (carnitine palmitoyltransferase 2)
- DGAT1 (diacylglycerol O-acyltransferase 1)
- DGAT2 (diacylglycerol O-acyltransferase 2)
- LIPA (lipase A, lysosomal acid type)
- LIPC (lipase C, hepatic type)
- LIPE (lipase E, hormone sensitive type)
- LIPF (lipase F, gastric type)
- LIPG (lipase G, endothelial type)
- LPL (lipoprotein lipase)
- MGLL (monoglyceride lipase)
- MOGAT1 (monoacylglycerol O-acyltransferase 1)
- MOGAT2 (monoacylglycerol O-acyltransferase 2)
- MOGAT3 (monoacylglycerol O-acyltransferase 3)
- MTTP (microsomal triglyceride transfer protein)
- P4HB (prolyl 4-hydroxylase subunit beta)
- PLB1 (phospholipase B1)
- PNLIP (pancreatic lipase)
- PNLIPRP1 (pancreatic lipase related protein 1)
- PNLIPRP2 (pancreatic lipase related protein 2 (gene/pseudogene))
- PNPLA3 (patatin like domain 3, 1-acylglycerol-3-phosphate O-acyltransferase)
- PNPLA4 (patatin like domain 4, phospholipase and triacylglycerol lipase)
- SLC27A1 (solute carrier family 27 member 1)

Set: TG(20:5(5Z,8Z,11Z,14Z,17Z)/20:4(8Z,11Z,14Z,17Z)/22:6(4Z,7Z,10Z,13Z,16Z,19Z))
Link: http://www.hmdb.ca/metabolites/HMDB55787
